Organism: Homo sapiens
Source: Enrichr library Rare Diseases GeneRIF Gene Lists
Set type: genes associated with a disease
Resource: https://www.ncbi.nlm.nih.gov/gene/about-generif

Genes (10):
CACNA1C, CACNA2D1, CACNA1H, CAMK2G, PTBP2, CACNA1D, UPP2, CACNB2, TRPM4, RYR2

Gene list: Long QT syndrome 8
